Organism: Gallus gallus
Source: Gene Ontology annotations
Aspect: molecular function
Evidence codes: IBA biological aspect of ancestor; IEA electronic annotation

Genes annotated directly (2):
- CXCR4: enables, IBA; IEA
- GPR182 (G protein-coupled receptor 182): enables, IEA

Genes annotated directly: enables, IBA (10):
A0A8V0ZI85 ACKR4 CCR2 CCR4 CCR5 CCR8L CCR9 CXCR5 CXCRL XCR1

GO term: C-C chemokine binding
Binding to a C-C chemokine; C-C chemokines do not have an amino acid between the first two cysteines of the characteristic four-cysteine motif.
Identifier: GO:0019957
Parent terms: is a chemokine binding
